Organism: Homo sapiens
Source: Harmonizome dataset NURSA Protein Complexes
Set type: protein complex
Association: protein-protein complex associations by identification of protein in complex recovered using IP-MS
Measurement: protein complex by immuno-precipitation followed by mass spectrometry

Genes (41):
C4B, CD300LG, CHPF2, CHRNA1, CTNNB1, DGKK, EFCAB5, F3, FLNA, FNDC11, FRMPD3, HCFC1, HECTD3, HNRNPU, HSPA1B, HSPA2, HSPA5, HSPA6, HSPA8, LMNA, MDC1, MDM4, MGA, MYO3B, NAT14,
NPM1, PCBP3, PIH1D2, PPP1CB, PPP1R12A, RPL11, RPS4Y1, SERPINC1, SPACA7, TOP2A, TUBB, TUBB2A, VIM, VPS13B, WDR70, XRCC6

Gene set: SC-7160 (XBP1)
